regulation of plasma membrane organization (GO:1903729)
Drosophila melanogaster, FlyEnrichr library GO Biological Process GeneRIF Predicted zscore

Set type: genes predicted for the term from their co-expression with genes already linked to it

Genes (80):
18w, Antp, bowl, brk, Cad96Ca, Cap-H2, Cep135, ci, Cirl, CtBP, Delta, Dlish, Dll, dlp, drl, ds, ec, ed, emc, en, esn, exp, Fas3, fj, fra,
ft, fw, fz2, GEFmeso, Gli, grh, grn, hbs, heph, hh, hid, hth, ihog, Inx2, Inx3, jing, kkv, knk, Lac, mew, mirr, mth, N, nkd, noc,
Nrg, Nrx-IV, nub, numb, pk, pod1, Psi, ptc, robo2, rols, salm, sano, sas, sd, sdk, Sema2b, shg, sinu, Src42A, tara, TBPH, tkv, Toll-7, Tollo, trn,
uif, vn, wg, Wnt5, zip
